Organism: Sus scrofa
Source: Gene Ontology annotations
Aspect: biological process
Evidence codes: IEA electronic annotation

Genes annotated directly: involved in, IEA (9):
MIR324, MIR370, MIR455, MIR342, MIR493, SBNO2, MIR431, MIR224, LOC102165761

GO term: cellular response to leukemia inhibitory factor
Any process that results in a change in state or activity of a cell (in terms of movement, secretion, enzyme production, gene expression, etc.) as a result of a leukemia inhibitory factor stimulus.
Identifier: GO:1990830
Synonyms: cellular response to CDF; cellular response to cholinergic differentiation factor
Parent terms: is a cellular response to cytokine stimulus; is a response to leukemia inhibitory factor
